# NONHSAG050102

Organism: Homo sapiens
Source: miEAA, NPInter precursor

microRNAs (2):
- hsa-mir-6807
- hsa-mir-32
